Relations of Homo sapiens NEMF in curated interaction databases, through Pathway Commons

NEMF interacts with AKR7L (BioGRID) [PMID 33961781]; ANKRD18A (IntAct/BioGRID) [PMID 28514442]; BAP1 (BioGRID) [PMID 35446349]; BRD7 (BioGRID) [PMID 30940648]; CC2D1B (BioGRID) [PMID 35831314]; CCNF (BioGRID) [PMID 36114006]; CERS6 (BioGRID) [PMID 33961781]; CFAP141 (BioGRID) [PMID 33961781]; COPA (BioGRID) [PMID 35831314]; COPB1 (BioGRID) [PMID 35831314]; COPE (BioGRID) [PMID 35831314]; COX5A (BioGRID) [PMID 26344197]; CYP4V2 (IntAct/BioGRID) [PMID 28514442]; DDRGK1 (BioGRID) [PMID 32807901]; DDX18 (BioGRID) [PMID 26344197]; DHX15 (BioGRID) [PMID 26344197]; DIMT1 (BioGRID) [PMID 27684187]; DPF2 (BioGRID) [PMID 28533407]; EFTUD2 (BioGRID) [PMID 28515276]; EIF2S2 (BioGRID) [PMID 26344197]; EP300 (BioGRID) [PMID 33742100]; EZH2 (BioGRID) [PMID 36517590]; EZR (BioGRID) [PMID 35271311]; FADS3 (IntAct/BioGRID) [PMID 28514442]; FBXW7 (BioGRID) [PMID 33658012].
NEMF interacts with GNL2 (BioGRID) [PMID 33961781]; GRB7 (IntAct/BioGRID) [PMID 31980649]; GYPA (IntAct/BioGRID) [PMID 28514442]; H2BC5 (IntAct/BioGRID) [PMID 30021884]; HABP4 (BioGRID) [PMID 28695742]; HADHB (IntAct/BioGRID) [PMID 30021884]; HAUS2 (IntAct/BioGRID) [PMID 26496610]; HNRNPL (BioGRID) [PMID 28611215]; HSP90B1 (BioGRID) [PMID 35831314]; HYPK (BioGRID) [PMID 23272104]; IFI16 (BioGRID) [PMID 25693804]; ITSN1 (IntAct) [PMID 35914814]; JUN (IntAct) [PMID 25609649]; KLK12 (BioGRID) [PMID 33961781]; KXD1 (BioGRID) [PMID 33961781]; LRRK2 (IntAct) [PMID 31046837]; LTN1 (BioGRID) [PMID 25578875, 25877867, 29540532]; MCM4 (BioGRID) [PMID 35831314]; MMGT1 (IntAct/BioGRID) [PMID 26496610]; MTMR1 (BioGRID) [PMID 25659891]; NABP2 (BioGRID) [PMID 35831314]; NOP56 (BioGRID) [PMID 22939629, 26344197]; NTRK1 (BioGRID) [PMID 25921289]; OBSL1 (BioGRID) [PMID 31343991]; OPTN (BioGRID) [PMID 33545068].
NEMF interacts with ORMDL1 (IntAct/BioGRID) [PMID 28514442]; PLEKHA4 (BioGRID) [PMID 31091453]; POLR1B (BioGRID) [PMID 35831314]; PPM1E (BioGRID) [PMID 35831314]; PRKN (BioGRID) [PMID 35509820]; PSENEN (BioGRID) [PMID 33961781]; RAF1 (BioGRID) [PMID 36244648]; RPL10 (IntAct/BioGRID) [PMID 26496610]; RPL11 (BioGRID) [PMID 22939629, 35271311]; RPL19 (BioGRID) [PMID 35271311]; RPL5 (BioGRID) [PMID 35271311]; RPS16 (BioGRID) [PMID 35271311]; SEC61B (BioGRID) [PMID 25877867]; SERBP1 (BioGRID) [PMID 28695742]; SMAD4 (BioGRID) [PMID 31932471]; SMC1A (BioGRID) [PMID 35831314]; SPANXN2 (BioGRID) [PMID 33961781]; SPCS1 (BioGRID) [PMID 33961781]; STAU1 (BioGRID) [PMID 30948266]; STK11 (IntAct/BioGRID) [PMID 28514442]; TCEAL7 (BioGRID) [PMID 33961781]; THOC5 (IntAct/BioGRID) [PMID 26496610]; TRIM67 (BioGRID) [PMID 36215168]; UFL1 (BioGRID) [PMID 32807901]; VPS50 (BioGRID) [PMID 35831314].
NEMF interacts with WWP2 (BioGRID) [PMID 31048545]; XRCC3 (IntAct/BioGRID) [PMID 26496610]; ZBTB38 (IntAct/BioGRID) [PMID 26186194, 28514442]; ZNF490 (IntAct/BioGRID) [PMID 28514442]; ZNF622 (BioGRID) [PMID 24778252]; ZNF786 (IntAct/BioGRID) [PMID 28514442]; ZRANB1 (BioGRID) [PMID 33853758, 35944360].